Disease: Fatigue
Species: Homo sapiens
Database: Rat Genome Database disease ontology annotations
Description: The state of weariness following a period of exertion, mental or physical, characterized by a decreased capacity for work and reduced efficiency to respond to stimuli.
Identifier: DOID:9006617
Synonyms: Lassitude
Parent terms: is a Signs and Symptoms
Child terms with annotated genes: corticosteroid-binding globulin deficiency (1)
Evidence codes: EXP inferred from experiment; IAGP association of genotype and phenotype; IEP expression pattern; ISO sequence orthology

Genes annotated directly (54):
- FBN2 (fibrillin 2): IAGP from ClinVar PMID:17576681
- TSPEAR (thrombospondin type laminin G domain and EAR repeats): IAGP from ClinVar PMID:22678063
- MPO (myeloperoxidase): IAGP from ClinVar PMID:15108282
- DEAF1 (DEAF1 transcription factor): IAGP from ClinVar PMID:25741868
- CYC1 (cytochrome c1): IAGP from ClinVar PMID:28492532
- CP (ceruloplasmin): IAGP from ClinVar PMID:16629161
- APOB (apolipoprotein B): IAGP from ClinVar PMID:10388479
- SYNE1 (spectrin repeat containing nuclear envelope protein 1): IAGP from ClinVar PMID:25741868
- PURA (purine rich element binding protein A): IAGP from ClinVar PMID:25741868
- SDHA (succinate dehydrogenase complex flavoprotein subunit A): IAGP from ClinVar PMID:22974104
- AAAS (aladin WD repeat nucleoporin): IAGP from ClinVar PMID:11159947
- PTEN (phosphatase and tensin homolog): IAGP from ClinVar PMID:21828076
- TK2 (thymidine kinase 2): IAGP from ClinVar PMID:12682338
- SPG7 (SPG7 matrix AAA peptidase subunit, paraplegin): IAGP from ClinVar PMID:16534102
- KCNA1 (potassium voltage-gated channel subfamily A member 1): IAGP from ClinVar; IAGP from ClinVar PMID:23349320; IAGP from ClinVar PMID:28492532
- EPO (erythropoietin): EXP from CTD PMID:18695134
- DYNC2I1 (dynein 2 intermediate chain 1): IAGP from ClinVar PMID:25741868
- PUS7 (pseudouridine synthase 7): IAGP from ClinVar PMID:25741868
- TGFBR2 (transforming growth factor beta receptor 2): EXP from CTD PMID:16885183
- TGFB2 (transforming growth factor beta 2): IAGP from ClinVar PMID:25046559
- CDK13 (cyclin dependent kinase 13): IAGP from ClinVar PMID:25741868
- ALPL (alkaline phosphatase, biomineralization associated): IAGP from ClinVar PMID:10332035; IAGP from ClinVar PMID:15135428; IAGP from ClinVar PMID:25741868
- SCN5A (sodium voltage-gated channel alpha subunit 5): IAGP from ClinVar PMID:15840476
- ABCC9 (ATP binding cassette subfamily C member 9): IAGP from ClinVar PMID:22608503
- COMT (catechol-O-methyltransferase): severity, IAGP PMID:21898113
- TBCK (TBC1 domain containing kinase): IAGP from ClinVar PMID:25741868
- COLQ (collagen like tail subunit of asymmetric acetylcholinesterase): IAGP from ClinVar PMID:10665486
- F11 (coagulation factor XI): IAGP from ClinVar PMID:15026311
- ZFYVE26 (zinc finger FYVE-type containing 26): IAGP from ClinVar PMID:18394578
- MT-ATP6 (mitochondrially encoded ATP synthase 6): IAGP from ClinVar PMID:19626676
- ABCG8 (ATP binding cassette subfamily G member 8): IAGP from ClinVar PMID:11099417
- GATA4 (GATA binding protein 4): IAGP from ClinVar PMID:28492532
- MKS1 (MKS transition zone complex subunit 1): IAGP from ClinVar PMID:16415886
- BAP1 (BRCA1 associated deubiquitinase 1): IAGP from ClinVar PMID:25741868
- SCNN1G (sodium channel epithelial 1 subunit gamma): IAGP from ClinVar PMID:12473862
- COL4A1 (collagen type IV alpha 1 chain): IAGP from ClinVar PMID:17078022; IAGP from ClinVar PMID:25741868
- ALAD (aminolevulinate dehydratase): ISO PMID:17204241
- SPOP (speckle type BTB/POZ protein): IAGP from ClinVar PMID:25741868
- VPS13D (vacuolar protein sorting 13 homolog D): IAGP from ClinVar PMID:25741868
- RTN2 (reticulon 2): IAGP from ClinVar PMID:25741868
- COL5A1 (collagen type V alpha 1 chain): IAGP from ClinVar PMID:25741868
- SOD1 (superoxide dismutase 1): EXP from CTD PMID:28123103
- CACNA1S (calcium voltage-gated channel subunit alpha1 S): IAGP from ClinVar PMID:25741868
- ALX4 (ALX homeobox 4): IAGP from ClinVar PMID:19692347
- PTPN11 (protein tyrosine phosphatase non-receptor type 11): IAGP from ClinVar PMID:11704759
- IFNA2 (interferon alpha 2): EXP from CTD PMID:8759893
- TNFRSF10A (TNF receptor superfamily member 10a): EXP from CTD PMID:19652058
- CNTN1 (contactin 1): IAGP from ClinVar PMID:28492532
- TNFRSF1B (TNF receptor superfamily member 1B): IEP PMID:12140350
- QRICH1 (glutamine rich 1): IAGP from ClinVar PMID:25741868
- RUNX1 (RUNX family transcription factor 1): IAGP from ClinVar PMID:30990344
- RAF1 (Raf-1 proto-oncogene, serine/threonine kinase): IAGP from ClinVar PMID:17603482
- AFG3L2 (AFG3 like matrix AAA peptidase subunit 2): IAGP from ClinVar PMID:20725928
- POLG (DNA polymerase gamma, catalytic subunit): IAGP from ClinVar PMID:26467025

Genes annotated directly: IAGP from ClinVar (16):
ACTG1, ANK3, ARID1B, ATP13A2, COQ8B, DNMT3A, FLNA, KDM5B, MT-CO1, NFASC, PUF60, TCF20, TRMT10C, TRRAP, UNC80, ZBTB18

Further genes annotated to more specific terms (1):
- SERPINA6 (serpin family A member 6)
